Gene list: H3K27me3_Duodenum Mucosa
Species: Homo sapiens
Database: Harmonizome dataset Roadmap Epigenomics Histone Modification Site Profiles
Set type: histone modification site profile
Association: gene-histone modification site profile associations by modification of histone near gene in cell or tissue
Measurement: histone DNA-binding by ChIP-seq

Genes (946):
A4GALT, ABCB4, ABLIM3, ACKR3, ACP7, ACSM4, ACSS3, ACTL9, ADAM22, ADAMTS1, ADAMTS10, ADAMTS14, ADAMTS15, ADAMTS3, ADAMTS5, ADAMTS9, ADAMTSL3, ADCY8, ADGRD1, ADGRE1, ADGRE3, ADGRG2, ADGRG6, AEBP1, AFDN,
AHCY, AIFM3, AK4, AKAP12, ALOX5, ALOXE3, AMER3, AMIGO2, AMN, AMOTL2, ANK1, ANK2, ANKDD1A, ANKRD36BP2, ANKRD55, ANO2, ANO3, ANO4, ANXA2R, ANXA6, AP3B2, APCDD1, APOE, AQP4-AS1, AQP5,
ARHGAP20, ARHGAP22, ARHGAP44, ARHGAP6, ARHGEF28, ARMH4, ARMS2, ARPP21, ARX, ASAP3, ASB14, ASPDH, ASRGL1, ASXL3, ATP12A, ATP13A4, ATP2C2, AZU1, B3GALT5-AS1, B3GAT2, BAALC-AS2, BAIAP2L1, BARHL1, BARX2, BASP1,
BASP1-AS1, BCAT1, BCRP2, BDNF, BEST2, BHMT2, BMAL2, BMERB1, BNIP3, BOK, BPIFB6, BRS3, BRSK1, BSN, BSN-DT, BSND, BSPH1, C12orf56, C1orf116, C1QB, C1QL3, C1QTNF4, C1R, C2CD4B, C3orf36,
C3orf70, C4orf36, C6orf141, C8orf34, C9orf50, CACNA1A, CACNA1D, CACNA2D1, CACNG5, CALB1, CAMK2B, CAP2, CASC15, CASKIN1, CBS, CCDC136, CCDC169, CCDC169-SOHLH2, CCDC170, CCDC63, CCDC68, CCDC78, CCKAR, CCL18, CCN2,
CCNI2, CD1C, CD1D, CD207, CD7, CDA, CDCP1, CDH1, CDH11, CDK15, CDS1, CDX4, CEACAM22P, CELSR1, CEP112, CFD, CFTR, CGA, CGNL1, CHGA, CHRNA4, CHRNA5, CHRNB1, CHRNE, CHST6,
CHST9, CIBAR1, CIBAR1-DT, CIROZ, CITED1, CKB, CLDN11, CLDN5, CLEC14A, CLIC3, CLPSL2, CLTCL1, CLU, CMA1, CMKLR1, CNTN4, CNTN5, CNTNAP2, COBL, COL12A1, COL15A1, COL21A1, COL24A1, COL4A5, COL4A6,
COL5A1, COL5A3, COL6A5, COMP, COXFA4L2, CPED1, CPLX2, CPLX3, CPNE2, CPNE4, CPNE5, CPNE6, CPT1C, CRABP1, CRISPLD1, CRLF1, CRYAB, CRYBB2, CSNK1A1L, CSPG4, CTHRC1, CTNNA3, CTSF, CTTN, CWH43,
CXADR, CXCL1, CXCL14, CXCL3, CXCR2P1, CXXC4, CYBRD1, CYGB, CYP1B1, CYP2F1, CYP2G1P, CYP2S1, CYP39A1, CYP4F22, CYP4F8, CYP7B1, DAB2, DAGLA, DDAH1, DEFB119, DEFB127, DEFB135, DENND1C, DENND5A, DGCR5,
DGKZ, DKK1, DKKL1, DLEU7, DMGDH, DOC2B, DOCK2, DOK7, DPF3, DPP10, DPY19L2, DPY19L2P4, DSC3, DTX3, DYRK3, DYSF, EFNA1, EFNA5, EGFL6, EGFL7, EGFLAM, EIF4E3, ELMO1, ELN, ELOVL4,
ELOVL7, EMID1, EML2, EMP2, ENAH, ENOX1, ENPEP, ENPP1, ENTPD3, EPHA6, EPHA7, EPHX3, ERBB4, ERICH5, ERN2, ERRFI1, ESRRG, ESX1, ETNPPL, ETV1, F13A1, F2R, F2RL1, F5, FAM110C,
FAM120A2P, FAM131C, FAM135B, FAM13C, FAM170B, FAM171B, FAM178B, FAM181A, FAM181B, FAM20A, FAM47E-STBD1, FAM89A, FAT4, FBLL1, FBXL7, FBXO27, FER1L6, FERD3L, FETUB, FEZF2, FFAR2, FFAR4, FGD3, FGF23, FGF4,
FGFBP1, FHAD1, FHDC1, FHIP1A, FHL3, FLJ22184, FN1, FNBP1, FNDC1, FOSL1, FOXA1, FOXC1, FOXI2, FREM2, FREM3, FRMD3, FRMD4B, FRRS1L, FSD1, FSIP2, FSTL5, FUT9, FXYD1, FXYD5, FZD10,
FZD4, FZD6, GABRA5, GABRD, GABRQ, GADL1, GALNT14, GALNT16, GALP, GARIN1B, GAS7, GATA6, GATM, GCAT, GDAP1L1, GDPD5, GFRA3, GIPC2, GIPC3, GLIPR2, GLUL, GMNC, GNAS-AS1, GNAZ, GNB4,
GNG7, GP5, GPC3, GPC5, GPM6B, GPR101, GPR162, GPR179, GPR25, GPR6, GPR62, GPR88, GPRC5A, GPRC5B, GPRC5C, GPSM1, GPX7, GRB10, GREP1, GRIA2, GRID2, GRIN2D, GRIN3A, GRIN3B, GRK3,
GRM1, GRM3, GRM7, GSC2, GSDME, GUCY1A1, GUCY1B2, H1-7, H2AC1, H2BC10, H3C12, H3C6, HAP1, HAPLN1, HAS2-AS1, HBZ, HCRTR1, HDC, HDGFL3, HK2, HLA-L, HLF, HNF1B, HPGD, HR,
HSD3B2, HTR1A, HTR2A, ICAM5, IFNA5, IGFBP3, IGFBP6, IL10RA, IL17A, IL17F, IL17RD, IL36B, IL36R, IL6, INSYN2A, IRS4, IRX1, ISM2, ITGA8, ITGB4, ITIH2, ITPR1, KAZN, KCNA4, KCNAB1,
KCNB2, KCNG3, KCNH7, KCNIP4, KCNJ4, KCNK16, KCNK3, KCNK9, KCNMA1, KCNQ3, KCNQ4, KCNQ5, KCNS2, KCNT2, KCNV1, KCTD8, KDR, KHDRBS2, KIAA1614, KIF19, KIF26A, KIF26B, KIF7, KIRREL2, KISS1,
KLF14, KLF4, KLHDC7B, KLHL29, KLHL35, KRTAP10-9, KRTAP16-1, KRTAP2-4, KRTAP4-8, KRTDAP, LAMA2, LAMA5, LAPTM5, LCE1A, LCE4A, LCE5A, LEMD1, LGMN, LGR5, LGSN, LHFPL3, LHX5, LIF, LILRB5, LINC00200,
LINC00229, LINC00304, LINC01558, LINC01630, LINC02693, LINC02872, LINC03042, LINGO3, LKAAEAR1, LMO1, LMTK1, LOC100129620, LOC100506368, LOC100507389, LOC149950, LOC150935, LOC283299, LOC283332, LOC286189, LOC375196, LOC392232, LOC400940, LOC574538, LOC643802, LOC644145,
LOC646999, LOC649133, LOC653486, LOC728392, LOC729950, LPAL2, LRATD1, LRFN5, LRGUK, LRIT2, LRRC2, LRRC25, LRRC3B, LRRC8E, LRRK2, LTF, LUZP2, LZTS1, MAGI1, MAGI2, MAGI2-AS3, MAK, MAL2, MAMLD1, MAP2,
MAP3K15, MAP7D2, MAPRE2, MARCHF1, MARCHF11, MARCO, MAST1, MATK, MB21D2, MC5R, MCF2L, MCF2L-AS1, MCOLN3, MCTP1, MDGA2, METTL21C, MFAP2, MGAT3, MGP, MICAL3, MIR1258, MIR125B1, MIR193B, MIR3132, MIR3150A,
MIR3150B, MIR320B1, MIR3616, MIR3650, MIR4291, MIR4303, MIR4488, MIR4497, MIR449A, MIR449B, MIR4683, MIR4798, MIR548W, MIR596, MIR663A, MITF, MOCOS, MOCS1, MOGAT3, MOXD1, MPP3, MRGPRE, MRGPRX4, MT1DP, MTUS1,
MUC12, MUC5B, MXRA8, MYBL2, MYCN, MYL2, MYLK4, MYO5C, MYOCD, NAALAD2, NACAD, NALCN, NANOS2, NAV1, NCALD, NCAM2, NCAN, NCCRP1, NCS1, NEGR1, NETO2, NEUROD4, NEUROG1, NFE2, NHSL2,
NINJ2, NIPAL1, NKAIN1, NKAIN4, NKAPL, NKX1-2, NLGN2, NMBR, NMUR1, NODAL, NOL4, NOS1, NOS1AP, NPFFR1, NPNT, NPY, NR4A3, NRP2, NRROS, NSG2, NSUN7, NT5E, NTRK1, NXPH3, OCA2,
OCSTAMP, OLFM3, OPCML, OPRM1, OR13J1, OR1G1, OR1N2, OR2AG1, OR2W1, OR51F2, OR51S1, OR5AU1, OR6C4, ORM1, OSBP2, OSMR, OTOP1, OXR1, P2RY6, PABPC3, PAK5, PAK6-AS1, PALM3, PAPLN, PAPOLB,
PAQR5, PAQR9, PATE1, PAWR, PAX6-AS1, PCDHGA1, PCDHGA11, PCDHGA2, PCDHGA5, PCDHGB1, PCDHGB4, PCDHGC4, PCDHGC5, PCGF2, PDE4B, PDE6B, PDZRN4, PENK, PEX5L, PFN3, PID1, PIK3CD, PIP, PITPNM3, PKIA,
PKN1, PKP2, PLA2G3, PLAC9, PLCB1, PLCD4, PLEKHA7, PLEKHG6, PLLP, PLOD2, PLPPR4, PLPPR5, PLXNC1, PLXND1, PM20D1, PNMA3, POMC, POPDC1-AS1, POU2AF2, POU4F3, PPIC, PPP1R42, PPP3CC, PREX2, PRKCG,
PRKCH, PRKD1, PRKG1, PROSER2, PRR35, PRRX2, PRSS33, PRSS36, PRSS50, PSKH2, PTCHD3, PTGFR, PTH, PTPN21, PTPRD, PTPRS, PTPRU, PTX3, PYGL, QKI, QPCT, RAB11FIP3, RAB27B, RAC2, RAI2,
RANBP17, RAPGEF5, RASGEF1C, RASGRP4, RASL10A, RBM46, RCAN2, REM1, RFTN1, RGMB, RGS22, RGS4, RGS7, RHOB, RIMKLA, RIMS1, RIPOR2, RND3, RNF182, RNF207, RNF212, RNF39, ROPN1, ROR1, RPS6KA2,
RRAGD, RSPH4A, RTKN, RTL5, RTN2, RTN4R, RTN4RL2, RTP2, RUNDC3A, RXRG, S100B, SALL2, SALL4, SBF2, SBSN, SCAMP5, SCGB1C1, SCIN, SCML4, SCN4B, SCRN1, SCUBE1, SCUBE3, SEC31B, SEMA4A,
SEPTIN10, SEPTIN9, SERPINB12, SERTM1, SFRP5, SFTA3, SGCA, SGK1, SGPP2, SH3BP4, SH3RF3, SHC3, SHISA3, SHISA8, SHISAL2A, SHROOM3, SIRPB2, SLC12A5, SLC16A10, SLC16A11, SLC16A9, SLC17A8, SLC22A23, SLC24A4, SLC25A27,
SLC26A8, SLC27A2, SLC35F1, SLC35G2, SLC36A2, SLC38A8, SLC43A3, SLC47A1, SLC4A11, SLC4A8, SLC5A4, SLC5A5, SLC6A15, SLC6A4, SLC6A7, SLC7A10, SLC7A14, SLC7A2, SLIT2, SLITRK5, SMIM3, SNAP91, SNTG1, SNX25, SOWAHC,
SOX18, SOX3, SP5, SP7, SPATC1, SPECC1, SPINK2, SPOCK3, SPRED3, SPRY4, SPTBN4, SRRM4, SRY, SSTR1, SSTR3, ST3GAL5, ST6GALNAC2, ST6GALNAC5, STK32B, STMN2, STOX2, STRIP2, STXBP5L, SULF2, SV2A,
SVEP1, SYCP2L, SYNDIG1, SYNE1, SYNE2, SYT1, SYT10, TAFA2, TAGAP, TAS2R40, TBATA, TBL1Y, TBX5, TCEAL5, TCFL5, TECTB, TEKT2, TF, TFAP2D, TFAP2E, TGFB2, THPO, THRB, THSD7A, TIMP3,
TIMP4, TLCD5, TLX3, TMC2, TMC5, TMEFF1, TMEFF2, TMEM145, TMEM196, TMEM235, TMEM255A, TMEM26, TMEM278, TMEM54, TMEM59L, TMEM63C, TMIE, TMPRSS12, TNFRSF13C, TNFRSF9, TNP2, TOPAZ1, TPBG, TRABD2A, TRH,
TRIM72, TRPC4, TRPC6, TRPV4, TSGA13, TSHB, TTC34, TTC9, TTYH1, TUBA8, UBXN10, UCN, UPB1, UPK2, UPK3A, USP43, VASH1, VASH2, VEGFC, VENTX, VPS37D, VSNL1, VSTM4, VSTM5, VWA5B2,
VWC2, WDR17, WDR86, WFDC1, WLS, WWC2, WWC2-AS2, XKR5, XYLT1, YAP1, ZDHHC22, ZFYVE28, ZNF215, ZNF232, ZNF295-AS1, ZNF462, ZNF648, ZNF705G, ZNF804A, ZNF804B, ZNF853
